Organism: Mus musculus
Source: Gene Ontology annotations
Aspect: biological process
Evidence codes: IMP mutant phenotype

Genes annotated directly (4):
- Rhbdf2 (rhomboid 5 homolog 2): involved in, IMP (occurs in hair follicle matrix region) PMID:25546423
- Lamc1 (laminin, gamma 1): involved in, IMP (occurs in hair follicle matrix region) PMID:27234308
- Dicer1 (dicer 1, ribonuclease type III): acts upstream of or within, IMP (occurs in hair follicle) PMID:16682203
- Dlx3 (distal-less homeobox 3): involved in, IMP (happens during catagen) PMID:18684741

GO term: hair follicle cell proliferation
The multiplication or reproduction of hair follicle cells, resulting in the expansion of a cell population.
Identifier: GO:0071335
Parent terms: is a cell population proliferation
